Organism: Bos taurus
Source: Gene Ontology annotations
Aspect: molecular function
Evidence codes: IEA electronic annotation

Genes annotated directly (1):
- ALLC: enables, IEA

GO term: allantoicase activity
Catalysis of the reaction: allantoate + H2O = (S)-ureidoglycolate + urea.
Identifier: GO:0004037
Synonyms: allantoine amidinohydrolase activity
Parent terms: is a hydrolase activity, acting on carbon-nitrogen (but not peptide) bonds, in linear amidines
